response to hydrogen peroxide
Drosophila melanogaster, Gene Ontology annotations

Any process that results in a change in state or activity of a cell or an organism (in terms of movement, secretion, enzyme production, gene expression, etc.) as a result of a hydrogen peroxide (H2O2) stimulus.

Identifier: GO:0042542
Parent terms: is a response to reactive oxygen species
Child terms with annotated genes: cellular response to hydrogen peroxide (2)
Aspect: biological process
Evidence codes: IBA biological aspect of ancestor; IDA direct assay; IEA electronic annotation; IMP mutant phenotype

Genes annotated directly (10):
- Cat (Catalase): involved in, IMP PMID:9858546; IBA
- CatB (Catalase B): involved in, IBA
- Ddc (Dopa decarboxylase): involved in, IDA (part of response to wounding) PMID:28289197
- fh (frataxin): involved in, IMP PMID:18184803
- p38a (p38a MAP kinase): involved in, IMP PMID:19917724; IEA
- p38b (p38b MAP kinase): involved in, IMP PMID:19917724; IEA
- PCNA (Proliferating cell nuclear antigen): involved in, IDA PMID:17087725; IEA
- PCNA2 (Proliferating cell nuclear antigen 2): involved in, IDA PMID:17087725; IEA
- ple (pale): involved in, IDA (part of response to wounding) PMID:28289197
- spz (spatzle): involved in, IDA (part of response to wounding) PMID:28289197

Further genes annotated to more specific terms (2):
- CG30487 (uncharacterized protein)
- CG5056 (uncharacterized protein)
